Organism: Homo sapiens
Source: Harmonizome dataset TargetScan Predicted Conserved microRNA Targets
Set type: microRNA
Association: target gene-microRNA associations predicted using conserved miRNA seed sequences
Measurement: association by computational motif search

Genes (17):
- COXFA4 (cytochrome c oxidase associated subunit FA4)
- C11orf87 (chromosome 11 open reading frame 87)
- HOXC6 (homeobox C6)
- FBXL19 (F-box and leucine rich repeat protein 19)
- CCDC9B (coiled-coil domain containing 9B)
- ZNF148 (zinc finger protein 148)
- BDNF (brain derived neurotrophic factor)
- MEF2A (myocyte enhancer factor 2A)
- DIMT1 (DIM1 rRNA methyltransferase and ribosome maturation factor)
- CPEB2 (cytoplasmic polyadenylation element binding protein 2)
- MID1IP1 (MID1 interacting protein 1)
- PRCD (photoreceptor disc component)
- FAM222A (family with sequence similarity 222 member A)
- CAMK2N2 (calcium/calmodulin dependent protein kinase II inhibitor 2)
- KCMF1 (potassium channel modulatory factor 1)
- SYNGAP1 (synaptic Ras GTPase activating protein 1)
- KMT2D (lysine methyltransferase 2D)

Gene list: hsa-miR-147b
Link: http://www.targetscan.org/cgi-bin/targetscan/vert_70/targetscan.cgi?mirg=hsa-miR-147b
